Phenotype: abnormal dopamine level
Species: Rattus norvegicus
Database: Rat Genome Database, Mammalian Phenotype annotations
Description: greater or less than the normal amount of this catecholamine neurotransmitter and neurohormone, derived from tyrosine and the precursor to norepinephrine and epinephrine; functions as a neurotransmitter in the brain and as a hormone to inhibit the release of prolactin from the anterior lobe of the pituitary
Identifier: MP:0001905
Synonyms: abnormal dopaminergic levels
Parent terms: is a abnormal catecholamine level
Child terms with annotated genes: increased dopamine level (3); decreased dopamine level (2); abnormal nervous system dopamine level (1)

Genes whose perturbation gives this phenotype (1):
- Comt (catechol-O-methyltransferase): PMID:12535946

Further genes annotated to more specific terms (5):
- C3 (complement C3)
- Grm2 (glutamate metabotropic receptor 2)
- Htt (huntingtin)
- Park7 (Parkinsonism associated deglycase)
- Pink1 (PTEN induced kinase 1)
